# RHOXF2B

Organism: Homo sapiens
Source: miEAA, miRTarBase mature

microRNAs (24):
- hsa-miR-92a-2-5p
- hsa-miR-7109-5p
- hsa-miR-1275
- hsa-miR-6842-5p
- hsa-miR-3123
- hsa-miR-6766-5p
- hsa-miR-4651
- hsa-miR-6751-5p
- hsa-miR-4425
- hsa-miR-4665-5p
- hsa-miR-7110-5p
- hsa-miR-6803-5p
- hsa-miR-3147
- hsa-miR-4447
- hsa-miR-3190-3p
- hsa-miR-6077
- hsa-miR-363-5p
- hsa-miR-6752-5p
- hsa-miR-4472
- hsa-miR-6745
- hsa-miR-7-5p
- hsa-miR-608
- hsa-miR-6756-5p
- hsa-miR-6835-5p
